# sulfotransferase activity

Organism: Canis lupus familiaris
Source: Gene Ontology annotations
Aspect: molecular function
Evidence codes: IBA biological aspect of ancestor; IEA electronic annotation; ISS sequence or structural similarity

Catalysis of the transfer of a sulfate group from 3'-phosphoadenosine 5'-phosphosulfate to the hydroxyl group of an acceptor, producing the sulfated derivative and 3'-phosphoadenosine 5'-phosphate.

Genes annotated directly (1):
- SULT1A1 (sulfotransferase family, cytosolic, 1A, phenol-preferring, member 1): enables, IEA; ISS

Genes annotated directly: enables, IEA (37):
- LOC489707 (carbohydrate sulfotransferase 6)
- HS3ST2 (heparan sulfate-glucosamine 3-sulfotransferase 2)
- CHST12 (carbohydrate sulfotransferase 12)
- TPST2 (tyrosylprotein sulfotransferase 2)
- UST (uronyl 2-sulfotransferase)
- GAL3ST3 (galactose-3-O-sulfotransferase 3)
- NDST3 (N-deacetylase and N-sulfotransferase 3)
- NDST1 (N-deacetylase and N-sulfotransferase 1)
- GAL3ST4 (galactose-3-O-sulfotransferase 4)
- DSEL (dermatan sulfate epimerase like)
- A0A8I3N8V1
- SULT4A1 (sulfotransferase family 4A member 1)
- CHST1 (carbohydrate sulfotransferase 1)
- HS3ST5 (heparan sulfate-glucosamine 3-sulfotransferase 5)
- WSCD1 (WSC domain containing 1)
- CHST2 (carbohydrate sulfotransferase 2)
- CHST3 (carbohydrate sulfotransferase 3)
- HS3ST3A1 (heparan sulfate-glucosamine 3-sulfotransferase 3A1)
- HS2ST1 (heparan sulfate 2-O-sulfotransferase 1)
- TPST1 (tyrosylprotein sulfotransferase 1)
- CHST4 (carbohydrate sulfotransferase 4)
- WSCD2 (WSC domain containing 2)
- NDST4 (N-deacetylase and N-sulfotransferase 4)
- SULT1C4 (sulfotransferase family 1C member 4)
- SULT1D1 (sulfotransferase family 1D member 1)
- HS6ST2 (heparan sulfate 6-O-sulfotransferase 2)
- HS6ST1 (heparan sulfate 6-O-sulfotransferase 1)
- SULT1B1 (sulfotransferase family 1B member 1)
- A0A8I3N4W9
- NDST2 (N-deacetylase and N-sulfotransferase 2)
- SULT1E1 (sulfotransferase family 1E member 1)
- HS3ST1 (heparan sulfate-glucosamine 3-sulfotransferase 1)
- SULT1C2 (sulfotransferase family 1C member 2)
- SULT1C3 (sulfotransferase family 1C member 3)
- CHST7 (carbohydrate sulfotransferase 7)
- LOC489516 (heparan sulfate glucosamine 3-O-sulfotransferase 3B1)
- HS3ST6 (heparan sulfate-glucosamine 3-sulfotransferase 6)

Genes annotated directly: enables, IEA; IBA (9):
SULT6B1, CHST9, LOC612537, CHST13, CHST11, LOC102151402, CHST8, SULT2B1, CHST10

Identifier: GO:0008146
Synonyms: sulphotransferase activity
Parent terms: is a transferase activity, transferring sulphur-containing groups
Child terms with annotated genes: N-acetylglucosamine 6-O-sulfotransferase activity (6); alcohol sulfotransferase activity (1); aryl sulfotransferase activity (9); protein-tyrosine sulfotransferase activity (2); flavonol 3-sulfotransferase activity (1); steroid sulfotransferase activity (3); N-acetylgalactosamine 4-sulfate 6-O-sulfotransferase activity (1); galactose 3-O-sulfotransferase activity (2); proteoglycan sulfotransferase activity (23)
